cell cortex region
Mus musculus, Gene Ontology annotations

The complete extent of cell cortex that underlies some some region of the plasma membrane.

Identifier: GO:0099738
Synonyms: perimembrane region
Parent terms: is a cell cortex; is a cytoplasmic region
Child terms with annotated genes: apical cortex (13); basal cortex (7); lateral cell cortex (2); presynaptic active zone cytoplasmic component (20); equatorial cell cortex (1)
Aspect: cellular component
Evidence codes: IDA direct assay; ISS sequence or structural similarity

Genes annotated directly (3):
- Gpsm2 (G-protein signalling modulator 2 (AGS3-like, C. elegans)): located in, ISS
- Numa1 (nuclear mitotic apparatus protein 1): located in, IDA PMID:26765568
- Dctn1 (dynactin 1): located in, ISS

Further genes annotated to more specific terms (40):
Ctnnb1 Arhgap19 Phldb1 Fabp1 Pclo Erc2 Gucy1b1 Ppfia3 Sptbn5 Osbpl2 Stxbp1 Mark2 Hamp Tchp Erc1 Myo5b Iqsec2 Rims3 Ctbp2 Gck Pkd2 Rims1 Clasp1 Khdc3 Sapcd2
Fabp2 Hamp2 Rims2 Nlrp5 Bsn Insc Ctnna2 Prkcz Clasp2 Ctnnd1 Rimbp2 Pick1 Ctbp1 Nr3c2 Phldb2
